Organism: Homo sapiens
Source: Enrichr library PFOCR Pathways 2023
Set type: genes read from a pathway figure of a published paper
Resource: https://pfocr.wikipathways.org/

Genes (9):
- MET (MET proto-oncogene, receptor tyrosine kinase)
- CS (citrate synthase)
- C3 (complement C3)
- ACE (angiotensin I converting enzyme)
- MAL (mal, T cell differentiation protein (MAL blood group))
- C6 (complement C6)
- PHB1 (prohibitin 1)
- KLHL27 (kelch like family member 27)
- C2 (complement C2)

Set: PMC7894463 F2
Study: PMC7894463
